microRNA set: positive regulation of chondrocyte hypertrophy (GO:1903043)
Species: Rattus norvegicus
Database: miEAA, GO Annotations indirect mature

microRNAs (1):
rno-miR-21-5p
